# PMC6813882-NIHMS1526297-supplement-2.pdf-39-ZFP42 ZFP42

Organism: Homo sapiens
Source: Enrichr library Rummagene transcription factors
Set type: gene sets mined from supplementary tables of open-access papers
Resource: https://rummagene.com/

Genes (18):
- ZIC4 (Zic family zinc finger 4)
- ZIC5 (Zic family zinc finger 5)
- ZMYND15 (zinc finger MYND-type containing 15)
- ZNF107 (zinc finger protein 107)
- ZNF208 (zinc finger protein 208)
- ZNF251 (zinc finger protein 251)
- ZNF366 (zinc finger protein 366)
- ZNF638 (zinc finger protein 638)
- ZNF652 (zinc finger protein 652)
- ZNF655 (zinc finger protein 655)
- ZNF688 (zinc finger protein 688)
- ZNF691 (zinc finger protein 691)
- ZNF729 (zinc finger protein 729)
- ZNF750 (zinc finger protein 750)
- ZNF839 (zinc finger protein 839)
- ZNF880 (zinc finger protein 880)
- ZNF91 (zinc finger protein 91)
- ZNF99 (zinc finger protein 99)

Study: PMC6813882
